Gene set: GOBP_RESPONSE_TO_CORTICOSTERONE
Species: Mus musculus
Database: MSigDB 2026.2.Mm, GO biological process
Description: response to corticosterone
Exact source: GO:0051412

Members (24):
Aanat Agtr1a Avpr1a Calm1 Calm2 Calm3 Cartpt Ccnd1 Comt Crh Fos Fosb Foxo3 Hdac6 Htr7 Nefl Npas4 Nr3c1 Nr3c2 Ntrk3 Prkn Star Trh Ucn3
